GO term: regulation of cytokine production involved in immune response
Species: Homo sapiens
Database: Gene Ontology annotations
Description: Any process that modulates the frequency, rate, or extent of cytokine production that contributes to an immune response.
Identifier: GO:0002718
Parent terms: is a regulation of cytokine production; is a regulation of production of molecular mediator of immune response
Regulates: regulates cytokine production involved in immune response
Child terms with annotated genes: negative regulation of cytokine production involved in immune response (26); positive regulation of cytokine production involved in immune response (69); regulation of B cell cytokine production (1); regulation of T cell cytokine production (41); regulation of natural killer cell cytokine production (9); regulation of dendritic cell cytokine production (13); regulation of macrophage cytokine production (14); regulation of mast cell cytokine production (3)
Aspect: biological process
Evidence codes: IBA biological aspect of ancestor; IDA direct assay; IEA electronic annotation; ISS sequence or structural similarity

Genes annotated directly (3):
- PKP3 (plakophilin 3): involved in, ISS; IEA
- TNFRSF1B (TNF receptor superfamily member 1B): involved in, ISS (occurs in microglial cell; occurs in spinal cord; part of regulation of neuroinflammatory response); IEA
- TRIL (TLR4 interactor with leucine rich repeats): involved in, IDA PMID:19710467; IBA

Complexes and other annotated entities (1):
- hsa-miR-155-5p: acts upstream of, ISS (part of cellular response to virus)

Further genes annotated to more specific terms (94):
CLEC7A, CD55, FOXP3, CD81, IL4, FFAR2, SLAMF1, MAP3K7, KIT, RAET1G, CLNK, SMAD7, NMU, DENND1B, HLA-A, FZD5, TGFB1, IL1R1, TNF, BST2, LILRB1, APOA1, KIR2DL4, MAVS, MIR302A,
APOA2, SLC7A5, TNFRSF14, RSAD2, MIF, TRAF6, CCR2, ARID5A, DEFB131A, TGFB2, MALT1, LILRB4, SIRT1, CD7, SEMA7A, DDX21, IRAK3, TNFSF4, JAK3, NLRP3, IL18R1, DDX1, SPHK2, IL10, LAPTM5,
F2RL1, CD226, RIGI, TBX21, TICAM1, IFNB1, IL6, TGFB3, HLA-G, CD160, IL1B, HFE, BCL10, IFNA2, XCL1, NR4A3, CALHM6, LACC1, TRIM6, FFAR3, TRAF2, HLA-E, BTLA, BTK, ARG1,
DHX36, CLC, IL18, PLCG2, CUEDC2, PRKCZ, TRPM4, RTN4, B2M, HK1, SCIMP, NOD2, IRF5, HTR2A, SECTM1, HLA-F, CD74, WNT5A, INAVA
